Organism: Homo sapiens
Source: Enrichr library Rare Diseases AutoRIF ARCHS4 Predictions
Set type: genes associated with a disease
Resource: https://amp.pharm.mssm.edu/geneshot/

Genes (200):
ABCG8, ACAA1, ACE, ACE2, ACSL5, ADAMDEC1, ADH1C, AKR7A3, ALDOB, AMN, ANPEP, AOC1, APOA5, APOBEC1, APOC3, ARHGEF10L, ASL, ATP8B1, BCL3, BTNL3, BTNL8, C1orf115, C2, C8A, CAPN5,
CASP5, CCL15-CCL14, CDH17, CDHR2, CDHR5, CDX1, CDX2, CEACAM1, CES2, CES3, CFB, CGN, CHMP4B, CHP2, CLCA1, CLCA4, CLDN23, CLRN3, CPO, CREB3L3, CTSZ, CYP27A1, CYP2C18, CYP2J2, CYP4F12,
CYP4F2, DGAT1, DNM2, DPEP1, ENPEP, ENTPD5, ENTPD8, EPB41L4B, EPCAM, EPS8L3, ESRRA, FABP1, FABP2, FAM3D, FCGBP, FCGRT, FLVCR2, FMO5, FUT3, G6PC1, GAK, GBA3, GJB1, GLYCTK, GNA11,
GPA33, GPT, GRAMD4, GRN, GUCA2A, GUCA2B, GUCY2C, H6PD, HGD, HHLA2, HNF4A, HPR, HSD11B2, HSD17B11, IL13RA1, ISX, ITIH1, KCNQ1, KHK, KHNYN, KRT20, LGALS4, LYPD8, MALL, MAN2B1,
MAOA, MAPK13, MAPKAPK2, MAT1A, MBL2, MEP1A, MEP1B, MGAT1, MGAT4B, MISP, MOGAT2, MS4A12, MST1, MTMR11, MTTP, MUC13, MUC17, MUC3A, MVP, MYH14, MYO15B, MYO1A, MYO1D, NAT2, NHERF4,
NR1H4, NR1I2, NUCB1, NXPE1, NXPE4, OGFR, OTC, PBLD, PCK1, PCK2, PHGR1, PIGR, PLB1, PLS1, POR, PPP1R14D, PRAP1, PRR15L, PTPRH, RBM47, RNF19B, RP11-400G3.5, SBNO2, SDCBP2, SDS,
SEC16B, SECTM1, SELENOP, SEMA4G, SI, SLC12A7, SLC13A2, SLC17A4, SLC23A1, SLC26A3, SLC2A2, SLC39A5, SLC46A3, SLC51B, SLC5A1, SLC5A9, SLC6A19, SQOR, SRC, ST14, ST6GALNAC1, STAT6, TDP2, TEP1, TMBIM1,
TMEM127, TMEM176A, TMEM238L, TMEM37, TMEM45B, TMEM54, TMEM82, TMIGD1, TMT1A, TNFRSF14, TNIP1, TPCN1, TRIM15, TSPAN8, UGT2A3, UGT2B7, USH1C, VDR, VIL1, VILL, VIPR1, VNN1, XPNPEP2, ZC3H12A, ZG16

Gene set: Congenital chloride diarrhea
